Set: GOBP_POSITIVE_REGULATION_OF_MYOBLAST_PROLIFERATION
Species: Mus musculus
Database: MSigDB 2026.2.Mm, GO biological process
Description: positive regulation of myoblast proliferation
Exact source: GO:2000288

Members (13):
- Sox15 (SRY (sex determining region Y)-box 15)
- Meis2 (Meis homeobox 2)
- Csf1r (colony stimulating factor 1 receptor)
- Snhg15 (small nucleolar RNA host gene 15)
- Kcna5 (potassium voltage-gated channel, shaker-related subfamily, member 5)
- Megf10 (multiple EGF-like-domains 10)
- Gata6 (GATA binding protein 6)
- Ppard (peroxisome proliferator activator receptor delta)
- Pax7 (paired box 7)
- Atf2 (activating transcription factor 2)
- Paxbp1 (PAX3 and PAX7 binding protein 1)
- Pitx2 (paired-like homeodomain transcription factor 2)
- Igf1 (insulin-like growth factor 1)
